Organism: Homo sapiens
Source: miRecords validated targets

Validated targets (2):
- CAMTA1 (calmodulin binding transcription activator 1): PMID 21857646
- RCOR1 (REST corepressor 1): PMID 19118166

microRNA: hsa-miR-9*
